receptor guanylyl cyclase signaling pathway
Drosophila melanogaster, Gene Ontology annotations

The series of molecular signals initiated by an extracellular ligand binding to a receptor on the surface of the target cell where the receptor possesses guanylyl cyclase activity, and converts GTP to cGMP upon activation, and ending with the regulation of a downstream cellular process, e.g. transcription.

Identifier: GO:0007168
Synonyms: receptor guanylate cyclase signaling pathway; receptor guanylyl cyclase signalling pathway
Parent terms: is a enzyme-linked receptor protein signaling pathway
Aspect: biological process
Evidence codes: IBA biological aspect of ancestor; IDA direct assay; IGI genetic interaction; IMP mutant phenotype; ISS sequence or structural similarity; NAS non-traceable author statement

Genes annotated directly (8):
- CG34357 (uncharacterized protein): involved in, ISS; IBA
- for (foraging): involved in, IMP (part of defense response to Gram-positive bacterium; part of antibacterial innate immune response) PMID:34988396; IBA
- Gyc32E (Guanylyl cyclase at 32E): involved in, NAS PMID:8104831; IBA
- Gyc76C (Guanylyl cyclase at 76C): involved in, IDA PMID:21893139; IMP (part of defense response to Gram-positive bacterium; part of antibacterial innate immune response) PMID:34988396; IBA
- modSP (modular serine protease): involved in, IGI with Gyc76C PMID:34988396
- mts (microtubule star): involved in, IGI with Gyc76C PMID:34988396
- Nplp1 (Neuropeptide-like precursor 1): involved in, IDA PMID:21893139
- Pp2A-29B (Protein phosphatase 2A at 29B): involved in, IGI with Gyc76C PMID:34988396

Genes annotated directly: involved in, IBA (4):
- CG10738 (uncharacterized protein)
- CG31183 (uncharacterized protein)
- CG3216 (uncharacterized protein)
- CG33958 (uncharacterized protein)
